Organism: Homo sapiens
Source: Enrichr library Rare Diseases AutoRIF ARCHS4 Predictions
Set type: genes associated with a disease
Resource: https://amp.pharm.mssm.edu/geneshot/

Genes (200):
C2, F5, ABCC2, SLC12A4, PCYT2, GPC3, SERPINA3, HGD, VTN, ITIH3, TGFBR3, NOTUM, F10, COL27A1, NOP9, PRODH2, ABCC6, RRBP1, IGF2, NOMO1, GLUD1, ABCG5, PROC, RP11-903H12.5, CP,
SERPINA5, RELN, ELP1, AFDN, SERPINA7, HNF4A, GJB1, ATRN, FGFR3, NKD1, LAMB2, UBR4, APOA2, ANGPTL8, EPS8L2, AMBP, ORM2, SERPIND1, BPIFB2, TMEM181, DHRS2, PLXNB1, MST1, ALB, RTKN,
GTF3C1, DQX1, IGFBP1, ACSS3, MST1P2, APOB, MST1L, SLC26A6, CTNND1, PIPOX, CRLF1, CFB, FGB, AXIN2, SMLR1, PLCG1, SELENOP, PTK7, SERPINF1, COL18A1, LGR4, FREM1, TM4SF5, HPD, A1CF,
FTCD, AGT, FGL1, PCSK6, BCAM, ANG, CFI, CDC42BPB, SLC26A1, CPB2, HPR, PAH, C4B, CAMSAP3, HDLBP, NEU4, FMO5, ADH6, C3, F11, GPT2, APOH, TJP2, TM9SF4, G6PC1,
UBFD1, ABCC6P1, APOC4-APOC2, NR1H4, MBL2, C2orf72, ROCK2, DVL3, WWC2, PIGZ, SLC39A14, POR, F2, NID1, ATP7B, SEC23A, SP5, PTPRK, SERPINA11, C4B_2, SERPINA1, GCKR, SLC13A5, EML4, SLC38A3,
SLC22A31, ALDH4A1, HYAL1, SLC39A7, SERPINA4, AC005077.14, CEMIP2, SLC5A9, MLXIPL, UGT2B27P, HLF, NR0B2, OBSL1, DUSP9, ISM2, APOA5, UGT2B10, A2M, VAV2, RAB17, ADGRG6, APOM, HPN, GLTPD2, ORM1,
TSPAN9, FRAS1, AGXT, SOAT2, PCK2, ZCCHC14, ACIN1, ACSL4, FGA, MMP15, ORMDL3, AHSG, TF, HGFAC, MATN3, ERBB3, SPTBN1, F7, SEMA4G, C4A, C5, ITIH2, NOMO2, MAT1A, CRYAA,
EPO, VWCE, ARHGAP35, SLC17A9, FMNL2, RPS6KA3, EPB41L2, CCDC183, C8A, PEG3, DAG1, FOXP4, ITIH1, HUWE1, UNC93A, FGG, LRP5, FABP1, RP11-404G16.2, FGFR4, AGFG2, ASGR2, SERPINF2, ASGR1, PCSK9

Gene set: Bowing congenital short bones
